virulence: increased
Candida albicans SC5314, Candida Genome Database phenotype annotations

The ability to cause disease in another organism.

Genes whose perturbation gives this phenotype (32):
- EFH1 (KilA-N domain-containing transcriptional regulator EFH1): null, homozygous diploid, classical genetics, increased colonization of mouse intestinal tract PMID:18069889
- RAD18 (E3 ubiquitin-protein ligase): null, homozygous diploid, classical genetics, average survival from 6 days to 3 PMID:39573927; null, homozygous diploid, classical genetics, higher kidney burden in mutant PMID:39573927
- WH11 (Wh11p): misexpression, unknown ploidy, classical genetics, increased kidney colonization; colonization by opaque cells due to increased opaque-to-white switchi PMID:9353021
- SAP2 (Sap2p): gain of function, homozygous diploid, classical genetics, increased mortality rate and higher kidney fungal burden PMID:37211685
- PRA1 (Pra1p): null, homozygous diploid, classical genetics PMID:21245270
- SAP8 (Sap8p): null, homozygous diploid, classical genetics PMID:25870228
- GSC1 (1,3-beta-glucan synthase): unspecified, homozygous diploid, classical genetics PMID:18180350
- ATG9 (autophagy protein): null, homozygous diploid, classical genetics, in the presence of chloroquine, enhanced survival of biofilms PMID:40900204
- GEI1: null, homozygous diploid, classical genetics PMID:42557784
- YBH3: null, homozygous diploid, classical genetics PMID:35534671
- PSY2 (Psy2p): null, homozygous diploid, classical genetics PMID:28967545
- UME6 (Zn(II)2Cys6 transcription factor UME6): overexpression, heterozygous diploid, classical genetics PMID:19116272
- HNV1: null, homozygous diploid, classical genetics, median survival reduced from 3 days to just 1 day PMID:40484102; null, homozygous diploid, classical genetics, median survival reduced from 8 days to 6 days PMID:40484102
- PSY4: null, homozygous diploid, classical genetics PMID:28967545
- CGT1 (mRNA guanylyltransferase): null, heterozygous diploid, classical genetics, wild-type kidney colonization PMID:10708374
- PIS1: overexpression, homozygous diploid, classical genetics PMID:35227874
- EPT1: overexpression, homozygous diploid, classical genetics PMID:30792701
- OMA1: null, homozygous diploid, classical genetics PMID:27325672
- ALS1 (adhesin factor ALS1): overexpression, homozygous diploid, classical genetics PMID:36867691
- HIR1 (Hir1p): null, homozygous diploid, classical genetics PMID:34289370
- YVH1 (tyrosine protein phosphatase): overexpression, heterozygous diploid, classical genetics PMID:16000712
- SAP1 (aspartyl protease SAP1): misexpression, homozygous diploid, classical genetics, misexpression in white-phase cells PMID:10569787
- MTLALPHA2: misexpression, heterozygous diploid, classical genetics, expressed in an MTLa/MTLa background PMID:15695357
- PIR32 (Pir32p): null, homozygous diploid, classical genetics PMID:22391823
- PHO4 (phosphate-sensing transcription factor): null, homozygous diploid, classical genetics PMID:22253901
- PPH3 (phosphoprotein phosphatase PP4 catalytic subunit): null, homozygous diploid, classical genetics PMID:28967545
- ENG1 (endo-1,3(4)-beta-glucanase): null, homozygous diploid, classical genetics, enhanced lethality in female mice PMID:34995333
- TOP2 (DNA topoisomerase 2): null, homozygous diploid, classical genetics PMID:22203422
- RFX1 (Rfx1p): null, homozygous diploid, classical genetics, higher fungal load in tongues after 48 h PMID:38183361
- HSP90 (Hsp90 family chaperone): reduction of function, homozygous diploid, classical genetics, in the presence of caspofungin at 0.05 mg/kg of body PMID:39908105
- PTC2 (type 2C protein phosphatase): null, homozygous diploid, classical genetics, more virulent in the presence of caspofungin at 0.05 mg/kg of body PMID:39908105
- NMA111 (Nma111p): null, homozygous diploid, classical genetics PMID:35534671
